Organism: Homo sapiens
Source: GenCC gene-disease validity submissions

Genes (1):
- ANXA11 (annexin A11): moderate (autosomal dominant, Ambry Genetics); limited (autosomal dominant, Labcorp Genetics (formerly Invitae)) PMID:28856709

Disease: inclusion body myopathy and brain white matter abnormalities
Identifier: MONDO:0850514
